Organism: Rattus norvegicus
Source: miEAA, GO Annotations indirect mature

microRNAs (1):
- rno-miR-34a-5p

microRNA set: adenylate cyclase-inhibiting G protein-coupled glutamate receptor signaling pathway (GO:0007196)
